microRNA set: Agtr1b
Species: Rattus norvegicus
Database: miEAA, miRTarBase mature

microRNAs (1):
- rno-miR-155-5p
